Organism: Canis lupus familiaris
Source: Gene Ontology annotations
Aspect: biological process
Evidence codes: IEA electronic annotation

Genes annotated directly (1):
- DHCR7 (7-dehydrocholesterol reductase): involved in, IEA

GO term: brassinosteroid biosynthetic process
The chemical reactions and pathways resulting in the formation of brassinosteroids, any of a group of steroid derivatives that occur at very low concentrations in plant tissues and may have hormone-like effects.
Identifier: GO:0016132
Synonyms: brassinosteroid anabolism; brassinosteroid biosynthesis; brassinosteroid formation; brassinosteroid synthesis
Parent terms: is a phytosteroid biosynthetic process; is a brassinosteroid metabolic process
